microRNA set: single-stranded DNA binding (GO:0003697)
Species: Homo sapiens
Database: miEAA, GO Annotations indirect mature

microRNAs (1329):
hsa-miR-3686, hsa-miR-137-3p, hsa-miR-766-3p, hsa-miR-3934-3p, hsa-miR-7161-5p, hsa-miR-215-5p, hsa-miR-3157-5p, hsa-miR-4704-3p, hsa-miR-6783-3p, hsa-miR-6829-3p, hsa-miR-484, hsa-miR-214-5p, hsa-miR-371b-3p, hsa-miR-122-5p, hsa-miR-147b-3p, hsa-miR-651-3p, hsa-miR-2053, hsa-miR-642b-3p, hsa-miR-874-3p, hsa-miR-6868-3p, hsa-miR-192-5p, hsa-miR-7854-3p, hsa-miR-513a-3p, hsa-miR-421, hsa-miR-510-5p,
hsa-miR-612, hsa-miR-139-5p, hsa-miR-1249-3p, hsa-miR-4635, hsa-miR-3188, hsa-miR-98-3p, hsa-miR-3200-3p, hsa-miR-373-3p, hsa-miR-412-5p, hsa-miR-1275, hsa-miR-423-5p, hsa-miR-6827-5p, hsa-miR-7157-3p, hsa-miR-647, hsa-miR-4747-3p, hsa-miR-6842-3p, hsa-miR-7160-5p, hsa-miR-4443, hsa-miR-4691-3p, hsa-miR-6088, hsa-miR-6744-3p, hsa-miR-5699-3p, hsa-miR-8077, hsa-miR-4663, hsa-miR-6806-5p,
hsa-miR-7-5p, hsa-miR-6514-5p, hsa-miR-375-3p, hsa-miR-363-5p, hsa-miR-5680, hsa-miR-4513, hsa-miR-1252-5p, hsa-miR-4724-3p, hsa-miR-410-3p, hsa-miR-513c-3p, hsa-miR-448, hsa-miR-382-5p, hsa-miR-4267, hsa-miR-6876-5p, hsa-miR-3662, hsa-miR-361-3p, hsa-miR-4279, hsa-miR-6073, hsa-miR-5690, hsa-miR-4647, hsa-miR-5689, hsa-miR-7158-3p, hsa-let-7g-5p, hsa-miR-2113, hsa-miR-548bb-3p,
hsa-miR-5687, hsa-miR-875-5p, hsa-miR-106b-5p, hsa-miR-496, hsa-miR-6809-5p, hsa-miR-6776-5p, hsa-miR-650, hsa-miR-585-5p, hsa-let-7a-3p, hsa-miR-6831-5p, hsa-miR-656-3p, hsa-let-7a-5p, hsa-miR-3665, hsa-miR-935, hsa-miR-4778-3p, hsa-miR-143-5p, hsa-miR-4324, hsa-miR-4257, hsa-miR-6877-3p, hsa-miR-550a-5p, hsa-miR-6505-5p, hsa-miR-708-3p, hsa-miR-6828-5p, hsa-miR-1246, hsa-miR-5092,
hsa-miR-3173-3p, hsa-miR-548ac, hsa-miR-219a-1-3p, hsa-miR-148b-3p, hsa-miR-5590-5p, hsa-miR-3667-3p, hsa-miR-4749-5p, hsa-miR-377-5p, hsa-miR-885-3p, hsa-miR-6744-5p, hsa-miR-6858-3p, hsa-miR-3929, hsa-miR-1301-3p, hsa-miR-3149, hsa-miR-7846-3p, hsa-miR-620, hsa-miR-4753-5p, hsa-miR-4465, hsa-miR-642a-3p, hsa-miR-6131, hsa-miR-6505-3p, hsa-miR-6883-5p, hsa-miR-892a, hsa-miR-6758-5p, hsa-miR-512-3p,
hsa-miR-668-3p, hsa-miR-424-5p, hsa-miR-4643, hsa-miR-4658, hsa-miR-616-5p, hsa-miR-16-2-3p, hsa-miR-3130-3p, hsa-miR-548z, hsa-miR-4487, hsa-miR-4769-5p, hsa-miR-6879-5p, hsa-miR-4707-3p, hsa-miR-548ag, hsa-miR-3128, hsa-miR-6769b-3p, hsa-miR-6516-3p, hsa-miR-4745-3p, hsa-miR-3122, hsa-miR-4711-3p, hsa-miR-921, hsa-miR-20b-5p, hsa-miR-520g-3p, hsa-miR-196b-5p, hsa-miR-6780b-5p, hsa-miR-548az-5p,
hsa-miR-1237-3p, hsa-miR-3924, hsa-miR-4265, hsa-miR-195-3p, hsa-miR-1976, hsa-miR-2276-5p, hsa-miR-10a-3p, hsa-miR-10b-5p, hsa-miR-4728-3p, hsa-miR-450a-2-3p, hsa-miR-4438, hsa-miR-4527, hsa-miR-544a, hsa-miR-548j-3p, hsa-miR-5590-3p, hsa-miR-6768-3p, hsa-miR-4717-3p, hsa-miR-181a-5p, hsa-miR-6892-3p, hsa-miR-943, hsa-miR-517-5p, hsa-miR-548u, hsa-miR-571, hsa-miR-4277, hsa-miR-5197-5p,
hsa-miR-1245b-3p, hsa-miR-548ao-5p, hsa-miR-7151-5p, hsa-miR-4648, hsa-miR-10a-5p, hsa-miR-1207-5p, hsa-miR-4422, hsa-miR-30b-3p, hsa-miR-6721-5p, hsa-miR-6124, hsa-miR-6513-3p, hsa-miR-485-5p, hsa-miR-582-5p, hsa-miR-762, hsa-miR-7112-5p, hsa-miR-4768-5p, hsa-miR-3156-3p, hsa-miR-4436a, hsa-miR-4474-3p, hsa-miR-4732-3p, hsa-miR-8485, hsa-miR-7-1-3p, hsa-miR-564, hsa-miR-5585-5p, hsa-miR-216b-3p,
hsa-miR-6741-5p, hsa-miR-4795-5p, hsa-miR-18a-3p, hsa-miR-1228-3p, hsa-miR-22-3p, hsa-miR-212-5p, hsa-miR-219b-3p, hsa-miR-6737-3p, hsa-miR-1260b, hsa-miR-181b-5p, hsa-miR-891a-3p, hsa-miR-4423-5p, hsa-miR-4728-5p, hsa-miR-6882-3p, hsa-miR-6889-5p, hsa-let-7a-2-3p, hsa-miR-1468-3p, hsa-miR-4488, hsa-miR-6722-3p, hsa-miR-542-3p, hsa-miR-302b-5p, hsa-miR-3674, hsa-miR-326, hsa-miR-4766-3p, hsa-miR-6878-5p,
hsa-miR-4509, hsa-miR-4274, hsa-miR-6726-5p, hsa-miR-2276-3p, hsa-miR-216b-5p, hsa-miR-3682-3p, hsa-miR-3144-3p, hsa-miR-551b-5p, hsa-miR-1245a, hsa-miR-513b-5p, hsa-miR-7851-3p, hsa-miR-23c, hsa-miR-30c-1-3p, hsa-miR-20a-3p, hsa-miR-6782-3p, hsa-miR-3689b-5p, hsa-miR-152-5p, hsa-miR-3689f, hsa-miR-30a-3p, hsa-miR-6856-5p, hsa-miR-300, hsa-miR-374a-5p, hsa-miR-6785-5p, hsa-miR-31-3p, hsa-miR-5011-5p,
hsa-miR-520b-3p, hsa-miR-508-5p, hsa-miR-4327, hsa-miR-548az-3p, hsa-miR-655-5p, hsa-miR-4680-5p, hsa-miR-891b, hsa-miR-4747-5p, hsa-miR-3672, hsa-miR-6869-5p, hsa-miR-492, hsa-miR-4708-5p, hsa-miR-6818-5p, hsa-miR-449a, hsa-miR-190a-3p, hsa-miR-6893-5p, hsa-miR-888-3p, hsa-miR-5704, hsa-miR-30e-3p, hsa-miR-323a-3p, hsa-miR-8073, hsa-miR-186-5p, hsa-miR-1193, hsa-miR-4309, hsa-miR-7847-3p,
hsa-miR-6501-3p, hsa-miR-520h, hsa-miR-3685, hsa-miR-6840-3p, hsa-miR-6770-5p, hsa-miR-1179, hsa-miR-19a-3p, hsa-miR-7703, hsa-miR-660-3p, hsa-miR-6852-5p, hsa-miR-146b-3p, hsa-miR-4736, hsa-miR-150-5p, hsa-miR-6510-3p, hsa-miR-4457, hsa-miR-3133, hsa-miR-877-5p, hsa-miR-4524a-5p, hsa-miR-302b-3p, hsa-miR-4712-5p, hsa-miR-6868-5p, hsa-miR-329-3p, hsa-miR-6729-5p, hsa-miR-548aa, hsa-miR-545-3p,
hsa-miR-765, hsa-miR-1915-3p, hsa-miR-5580-3p, hsa-miR-7844-5p, hsa-miR-4632-5p, hsa-miR-124-3p, hsa-miR-1248, hsa-miR-6859-5p, hsa-miR-3074-3p, hsa-miR-4484, hsa-miR-4798-5p, hsa-miR-7157-5p, hsa-miR-610, hsa-miR-550a-3-5p, hsa-miR-8082, hsa-miR-4797-5p, hsa-miR-6834-3p, hsa-miR-449c-5p, hsa-miR-4524b-3p, hsa-miR-7111-3p, hsa-miR-6777-3p, hsa-let-7g-3p, hsa-miR-6836-5p, hsa-miR-6791-3p, hsa-miR-216a-3p,
hsa-miR-6845-3p, hsa-miR-32-5p, hsa-miR-548s, hsa-miR-411-5p, hsa-miR-5700, hsa-miR-4261, hsa-miR-518c-5p, hsa-miR-6880-3p, hsa-miR-200b-5p, hsa-miR-6730-5p, hsa-miR-4511, hsa-miR-7110-3p, hsa-miR-1234-3p, hsa-miR-6799-3p, hsa-miR-1538, hsa-miR-4667-3p, hsa-miR-29b-2-5p, hsa-miR-4719, hsa-miR-513b-3p, hsa-miR-5681a, hsa-miR-526b-3p, hsa-miR-4260, hsa-miR-4294, hsa-miR-371a-5p, hsa-miR-6076,
hsa-miR-8068, hsa-miR-23a-5p, hsa-miR-513a-5p, hsa-miR-890, hsa-miR-4312, hsa-miR-3678-3p, hsa-miR-1252-3p, hsa-miR-4301, hsa-miR-3160-3p, hsa-miR-4424, hsa-miR-654-3p, hsa-miR-6790-5p, hsa-miR-548t-5p, hsa-miR-5091, hsa-miR-548t-3p, hsa-miR-4790-5p, hsa-miR-365a-3p, hsa-miR-6731-5p, hsa-miR-6849-5p, hsa-miR-1183, hsa-miR-4470, hsa-miR-4258, hsa-miR-6086, hsa-miR-3190-5p, hsa-miR-548b-3p,
hsa-miR-423-3p, hsa-miR-4666b, hsa-miR-524-5p, hsa-miR-3663-3p, hsa-miR-4330, hsa-miR-25-3p, hsa-miR-4757-5p, hsa-miR-125a-5p, hsa-miR-4683, hsa-miR-3146, hsa-miR-517a-3p, hsa-miR-1238-5p, hsa-miR-562, hsa-miR-548d-3p, hsa-miR-449b-3p, hsa-miR-4650-3p, hsa-miR-29b-1-5p, hsa-miR-3136-3p, hsa-miR-548a-3p, hsa-miR-21-5p, hsa-miR-4432, hsa-miR-490-3p, hsa-miR-643, hsa-miR-6798-5p, hsa-miR-3169,
hsa-miR-595, hsa-miR-4305, hsa-miR-6734-3p, hsa-miR-335-3p, hsa-miR-519d-3p, hsa-miR-3658, hsa-miR-5003-3p, hsa-miR-1270, hsa-miR-4639-3p, hsa-miR-5189-5p, hsa-miR-3151-3p, hsa-miR-3668, hsa-miR-4485-5p, hsa-miR-371b-5p, hsa-miR-6730-3p, hsa-miR-548m, hsa-miR-4713-5p, hsa-miR-148a-3p, hsa-miR-4268, hsa-miR-2116-3p, hsa-miR-1226-3p, hsa-miR-149-5p, hsa-miR-3173-5p, hsa-miR-146a-5p, hsa-miR-302d-5p,
hsa-miR-520f-3p, hsa-miR-6807-5p, hsa-miR-6891-5p, hsa-miR-6890-3p, hsa-miR-451b, hsa-miR-125b-5p, hsa-miR-548ai, hsa-miR-4731-5p, hsa-miR-1-3p, hsa-miR-5008-3p, hsa-miR-2054, hsa-miR-520a-3p, hsa-miR-340-3p, hsa-miR-4735-5p, hsa-miR-4430, hsa-miR-4666a-5p, hsa-miR-494-3p, hsa-miR-6515-3p, hsa-miR-6771-3p, hsa-miR-5589-3p, hsa-miR-4517, hsa-miR-4779, hsa-miR-548aj-3p, hsa-miR-1247-3p, hsa-miR-4750-3p,
hsa-miR-4534, hsa-miR-129-5p, hsa-miR-222-3p, hsa-miR-548aw, hsa-miR-6509-3p, hsa-miR-4514, hsa-miR-4662a-5p, hsa-miR-4710, hsa-miR-30e-5p, hsa-miR-552-3p, hsa-miR-3120-5p, hsa-miR-3936, hsa-miR-3163, hsa-let-7b-3p, hsa-miR-664a-5p, hsa-miR-3680-3p, hsa-miR-501-5p, hsa-miR-569, hsa-miR-6768-5p, hsa-miR-6874-3p, hsa-miR-6878-3p, hsa-miR-1266-3p, hsa-miR-4322, hsa-miR-4772-3p, hsa-miR-191-5p,
hsa-miR-1286, hsa-miR-4769-3p, hsa-miR-1281, hsa-miR-4446-3p, hsa-miR-3606-5p, hsa-miR-133a-5p, hsa-miR-181a-3p, hsa-miR-6771-5p, hsa-miR-888-5p, hsa-miR-4681, hsa-miR-6846-3p, hsa-miR-4299, hsa-miR-200a-5p, hsa-miR-3135a, hsa-miR-3182, hsa-miR-550b-2-5p, hsa-miR-141-5p, hsa-miR-557, hsa-miR-29a-3p, hsa-miR-3184-5p, hsa-miR-1304-3p, hsa-miR-5693, hsa-miR-8080, hsa-miR-4421, hsa-miR-6746-5p,
hsa-miR-6888-3p, hsa-miR-8064, hsa-miR-3606-3p, hsa-miR-18b-5p, hsa-miR-5093, hsa-miR-1271-3p, hsa-miR-3925-3p, hsa-miR-7843-3p, hsa-miR-6881-3p, hsa-miR-4787-3p, hsa-miR-520d-5p, hsa-miR-4758-5p, hsa-miR-3689e, hsa-miR-624-3p, hsa-miR-7843-5p, hsa-miR-99a-5p, hsa-miR-3064-5p, hsa-miR-302e, hsa-miR-6499-3p, hsa-miR-4723-3p, hsa-miR-4773, hsa-miR-3975, hsa-miR-3926, hsa-miR-10b-3p, hsa-miR-2355-5p,
hsa-miR-7159-5p, hsa-miR-548av-3p, hsa-miR-383-3p, hsa-miR-4759, hsa-miR-93-5p, hsa-miR-195-5p, hsa-miR-8070, hsa-miR-6750-3p, hsa-miR-6727-3p, hsa-miR-6503-5p, hsa-miR-6752-3p, hsa-miR-3612, hsa-miR-575, hsa-miR-876-5p, hsa-miR-346, hsa-miR-127-5p, hsa-miR-455-5p, hsa-miR-4533, hsa-miR-520e-3p, hsa-miR-4427, hsa-miR-548e-5p, hsa-miR-4786-5p, hsa-miR-297, hsa-miR-135a-5p, hsa-miR-28-3p,
hsa-miR-92a-1-5p, hsa-miR-320e, hsa-miR-584-3p, hsa-miR-2681-3p, hsa-miR-6128, hsa-miR-483-5p, hsa-miR-335-5p, hsa-miR-4699-3p, hsa-miR-1295b-3p, hsa-miR-30d-5p, hsa-miR-6824-3p, hsa-miR-3126-3p, hsa-miR-6783-5p, hsa-miR-4724-5p, hsa-miR-507, hsa-miR-3118, hsa-miR-498-5p, hsa-miR-3192-3p, hsa-miR-501-3p, hsa-miR-642a-5p, hsa-miR-548ay-3p, hsa-miR-4434, hsa-miR-3158-3p, hsa-miR-5089-5p, hsa-miR-384,
hsa-miR-185-5p, hsa-miR-3659, hsa-miR-875-3p, hsa-miR-3689b-3p, hsa-miR-4295, hsa-miR-4727-3p, hsa-miR-4296, hsa-miR-3664-5p, hsa-miR-6855-5p, hsa-miR-6775-3p, hsa-miR-125b-2-3p, hsa-miR-3667-5p, hsa-miR-4698, hsa-miR-3666, hsa-miR-6853-5p, hsa-miR-4715-3p, hsa-miR-130b-5p, hsa-miR-6841-3p, hsa-miR-548q, hsa-miR-23a-3p, hsa-miR-640, hsa-miR-6812-3p, hsa-miR-7975, hsa-miR-576-5p, hsa-let-7e-5p,
hsa-miR-548n, hsa-miR-3615, hsa-miR-4284, hsa-miR-4716-5p, hsa-miR-5692a, hsa-miR-3689c, hsa-miR-4722-3p, hsa-miR-1257, hsa-miR-143-3p, hsa-miR-454-3p, hsa-miR-5587-5p, hsa-miR-6755-3p, hsa-miR-3174, hsa-miR-140-3p, hsa-miR-3976, hsa-miR-4498, hsa-miR-6864-3p, hsa-miR-544b, hsa-miR-1285-5p, hsa-miR-3919, hsa-miR-20a-5p, hsa-miR-548h-3p, hsa-miR-373-5p, hsa-miR-629-3p, hsa-miR-6832-3p,
hsa-miR-7850-5p, hsa-miR-7108-3p, hsa-miR-760, hsa-miR-518a-5p, hsa-miR-4433b-3p, hsa-miR-4725-3p, hsa-miR-4637, hsa-miR-4757-3p, hsa-miR-6749-3p, hsa-miR-942-3p, hsa-miR-5688, hsa-miR-2277-3p, hsa-miR-2117, hsa-miR-193a-3p, hsa-miR-34b-3p, hsa-miR-4522, hsa-miR-6790-3p, hsa-miR-600, hsa-miR-153-3p, hsa-miR-6894-3p, hsa-miR-2467-3p, hsa-miR-4740-3p, hsa-miR-664a-3p, hsa-miR-3671, hsa-miR-6838-5p,
hsa-miR-3945, hsa-miR-633, hsa-miR-218-5p, hsa-miR-302c-5p, hsa-miR-31-5p, hsa-miR-5585-3p, hsa-miR-4654, hsa-miR-3927-3p, hsa-miR-4803, hsa-miR-23b-5p, hsa-miR-6722-5p, hsa-miR-4253, hsa-miR-6776-3p, hsa-miR-142-5p, hsa-miR-504-5p, hsa-miR-500a-5p, hsa-miR-3074-5p, hsa-miR-3944-5p, hsa-miR-5684, hsa-miR-6884-5p, hsa-miR-577, hsa-miR-302f, hsa-miR-6090, hsa-miR-95-5p, hsa-miR-1225-3p,
hsa-miR-4742-3p, hsa-miR-4673, hsa-miR-578, hsa-miR-370-3p, hsa-miR-4726-3p, hsa-miR-4263, hsa-miR-561-3p, hsa-miR-590-3p, hsa-miR-574-5p, hsa-miR-4516, hsa-miR-3065-5p, hsa-miR-3688-3p, hsa-miR-3650, hsa-miR-1470, hsa-miR-6745, hsa-miR-4722-5p, hsa-miR-6848-5p, hsa-miR-675-3p, hsa-miR-3159, hsa-miR-1289, hsa-miR-548f-3p, hsa-miR-203a-3p, hsa-miR-1298-3p, hsa-miR-216a-5p, hsa-miR-1184,
hsa-miR-548v, hsa-miR-181c-5p, hsa-miR-4735-3p, hsa-miR-4662b, hsa-miR-96-3p, hsa-miR-15a-5p, hsa-miR-580-3p, hsa-miR-196a-5p, hsa-miR-548g-5p, hsa-miR-512-5p, hsa-miR-302a-3p, hsa-miR-4762-5p, hsa-miR-2277-5p, hsa-miR-548am-3p, hsa-miR-23b-3p, hsa-miR-628-3p, hsa-miR-505-5p, hsa-miR-4793-3p, hsa-miR-627-3p, hsa-let-7d-5p, hsa-miR-4512, hsa-miR-3609, hsa-miR-649, hsa-miR-6833-3p, hsa-miR-6070,
hsa-miR-3119, hsa-miR-331-3p, hsa-miR-8063, hsa-let-7f-1-3p, hsa-miR-548g-3p, hsa-miR-3170, hsa-miR-4453, hsa-miR-567, hsa-miR-5196-3p, hsa-miR-767-3p, hsa-miR-548x-3p, hsa-miR-548c-3p, hsa-miR-922, hsa-miR-548ah-5p, hsa-miR-3152-3p, hsa-miR-670-3p, hsa-miR-4463, hsa-miR-5586-3p, hsa-miR-4659a-3p, hsa-miR-661, hsa-miR-145-3p, hsa-miR-193b-3p, hsa-miR-6849-3p, hsa-miR-519b-3p, hsa-miR-665,
hsa-miR-1260a, hsa-miR-7152-5p, hsa-miR-93-3p, hsa-miR-4744, hsa-miR-4496, hsa-miR-3916, hsa-miR-4325, hsa-miR-3137, hsa-miR-3065-3p, hsa-miR-3165, hsa-miR-1295a, hsa-miR-938, hsa-miR-381-3p, hsa-miR-4307, hsa-miR-193b-5p, hsa-miR-5579-3p, hsa-miR-5579-5p, hsa-miR-5001-5p, hsa-miR-4477a, hsa-miR-636, hsa-miR-1827, hsa-let-7i-5p, hsa-miR-6817-5p, hsa-miR-532-3p, hsa-miR-337-3p,
hsa-miR-548x-5p, hsa-miR-106b-3p, hsa-miR-6780a-5p, hsa-miR-6773-3p, hsa-miR-3613-5p, hsa-miR-548as-3p, hsa-miR-3611, hsa-miR-877-3p, hsa-miR-6794-3p, hsa-miR-6499-5p, hsa-miR-1206, hsa-miR-135b-3p, hsa-miR-6514-3p, hsa-miR-6850-3p, hsa-miR-3942-3p, hsa-miR-4252, hsa-miR-1182, hsa-miR-873-3p, hsa-miR-450b-5p, hsa-miR-4796-3p, hsa-miR-145-5p, hsa-miR-1910-3p, hsa-miR-1180-3p, hsa-miR-3125, hsa-miR-6813-5p,
hsa-miR-25-5p, hsa-miR-148b-5p, hsa-miR-6753-5p, hsa-miR-517b-3p, hsa-miR-892b, hsa-miR-136-5p, hsa-miR-5008-5p, hsa-miR-5047, hsa-miR-147a, hsa-miR-4653-3p, hsa-miR-6764-3p, hsa-miR-1277-5p, hsa-miR-6513-5p, hsa-miR-8085, hsa-miR-5697, hsa-miR-362-3p, hsa-miR-103b, hsa-miR-122-3p, hsa-miR-4255, hsa-miR-4477b, hsa-miR-548an, hsa-miR-325, hsa-miR-4439, hsa-miR-6889-3p, hsa-miR-889-3p,
hsa-miR-4271, hsa-miR-4536-3p, hsa-miR-3941, hsa-miR-764, hsa-miR-648, hsa-miR-497-5p, hsa-miR-3939, hsa-miR-6089, hsa-miR-215-3p, hsa-miR-4315, hsa-miR-4684-5p, hsa-miR-4460, hsa-miR-3940-3p, hsa-miR-527, hsa-miR-5571-5p, hsa-miR-30a-5p, hsa-miR-330-5p, hsa-miR-513c-5p, hsa-miR-5094, hsa-miR-3622a-3p, hsa-miR-3652, hsa-miR-188-3p, hsa-miR-27b-3p, hsa-miR-2681-5p, hsa-miR-6132,
hsa-miR-6873-3p, hsa-miR-4775, hsa-miR-370-5p, hsa-miR-607, hsa-miR-7150, hsa-miR-4300, hsa-miR-4676-5p, hsa-miR-8055, hsa-miR-4701-3p, hsa-miR-6735-5p, hsa-miR-5196-5p, hsa-miR-4666a-3p, hsa-miR-558, hsa-let-7f-2-3p, hsa-miR-539-5p, hsa-miR-6870-3p, hsa-miR-3157-3p, hsa-miR-6729-3p, hsa-miR-619-5p, hsa-miR-1299, hsa-miR-4531, hsa-miR-503-5p, hsa-miR-378a-5p, hsa-miR-5589-5p, hsa-miR-142-3p,
hsa-miR-367-3p, hsa-miR-618, hsa-miR-3135b, hsa-miR-7978, hsa-miR-4290, hsa-miR-6134, hsa-miR-548f-5p, hsa-miR-6867-5p, hsa-miR-1279, hsa-miR-155-5p, hsa-miR-1306-5p, hsa-miR-128-3p, hsa-miR-154-5p, hsa-let-7i-3p, hsa-miR-130b-3p, hsa-miR-6785-3p, hsa-miR-181d-5p, hsa-miR-5000-3p, hsa-miR-1539, hsa-miR-1285-3p, hsa-miR-138-5p, hsa-miR-6796-5p, hsa-miR-5089-3p, hsa-miR-1307-3p, hsa-miR-4649-3p,
hsa-miR-3124-3p, hsa-miR-339-5p, hsa-miR-625-3p, hsa-miR-5681b, hsa-miR-4665-5p, hsa-miR-580-5p, hsa-miR-5010-3p, hsa-miR-7109-3p, hsa-miR-3183, hsa-miR-4266, hsa-miR-4504, hsa-miR-194-5p, hsa-miR-6742-3p, hsa-miR-506-3p, hsa-miR-2467-5p, hsa-miR-490-5p, hsa-miR-187-5p, hsa-miR-873-5p, hsa-miR-4768-3p, hsa-miR-3175, hsa-miR-4426, hsa-miR-548ah-3p, hsa-miR-1185-1-3p, hsa-miR-4320, hsa-miR-6879-3p,
hsa-miR-103a-3p, hsa-miR-4789-5p, hsa-miR-766-5p, hsa-miR-744-5p, hsa-miR-186-3p, hsa-miR-4672, hsa-miR-2115-3p, hsa-miR-455-3p, hsa-miR-4478, hsa-miR-1296-5p, hsa-miR-3910, hsa-miR-144-3p, hsa-miR-6741-3p, hsa-miR-345-5p, hsa-miR-583, hsa-miR-17-5p, hsa-miR-3616-5p, hsa-miR-92a-3p, hsa-miR-874-5p, hsa-miR-466, hsa-miR-4454, hsa-miR-4476, hsa-miR-5701, hsa-miR-6821-3p, hsa-miR-3167,
hsa-miR-4638-5p, hsa-miR-1297, hsa-miR-1267, hsa-miR-2052, hsa-miR-8081, hsa-miR-6871-5p, hsa-miR-554, hsa-miR-7159-3p, hsa-miR-3689a-5p, hsa-miR-106a-5p, hsa-miR-6511a-5p, hsa-miR-3123, hsa-miR-3689a-3p, hsa-miR-3614-5p, hsa-miR-6863, hsa-miR-26b-5p, hsa-miR-27a-3p, hsa-miR-6512-3p, hsa-miR-363-3p, hsa-miR-5703, hsa-miR-100-5p, hsa-miR-4524b-5p, hsa-miR-4761-3p, hsa-miR-29c-3p, hsa-miR-4763-3p,
hsa-miR-6872-3p, hsa-miR-296-3p, hsa-miR-1233-3p, hsa-miR-887-5p, hsa-miR-3692-3p, hsa-miR-3677-5p, hsa-miR-6777-5p, hsa-miR-6844, hsa-miR-4538, hsa-miR-196a-3p, hsa-miR-3622b-3p, hsa-miR-3689d, hsa-miR-5007-3p, hsa-miR-510-3p, hsa-miR-29b-3p, hsa-miR-4506, hsa-miR-1200, hsa-miR-1914-5p, hsa-miR-367-5p, hsa-miR-2682-3p, hsa-miR-18a-5p, hsa-miR-6855-3p, hsa-miR-3192-5p, hsa-miR-301b-3p, hsa-miR-486-5p,
hsa-miR-4649-5p, hsa-miR-452-3p, hsa-miR-770-5p, hsa-miR-6075, hsa-miR-19b-3p, hsa-let-7b-5p, hsa-miR-3613-3p, hsa-miR-744-3p, hsa-miR-6811-3p, hsa-miR-30b-5p, hsa-miR-3928-5p, hsa-miR-149-3p, hsa-miR-372-3p, hsa-miR-197-3p, hsa-miR-223-5p, hsa-miR-6822-3p, hsa-miR-769-5p, hsa-miR-570-5p, hsa-miR-342-3p, hsa-miR-7155-3p, hsa-miR-4458, hsa-miR-4495, hsa-miR-6871-3p, hsa-miR-4286, hsa-miR-6810-3p,
hsa-miR-6504-5p, hsa-miR-2909, hsa-miR-942-5p, hsa-miR-5698, hsa-miR-6813-3p, hsa-miR-324-3p, hsa-miR-4680-3p, hsa-miR-4436b-3p, hsa-miR-6787-3p, hsa-miR-767-5p, hsa-miR-1233-5p, hsa-miR-92b-3p, hsa-miR-134-5p, hsa-miR-5591-5p, hsa-miR-939-3p, hsa-miR-26a-5p, hsa-miR-6747-3p, hsa-miR-3664-3p, hsa-miR-3187-5p, hsa-miR-573, hsa-miR-652-3p, hsa-miR-3913-5p, hsa-miR-1224-3p, hsa-miR-5193, hsa-miR-302d-3p,
hsa-miR-205-5p, hsa-miR-1911-3p, hsa-miR-6778-3p, hsa-miR-6816-3p, hsa-miR-8062, hsa-miR-450a-1-3p, hsa-miR-520d-3p, hsa-miR-5571-3p, hsa-miR-597-3p, hsa-miR-3185, hsa-miR-34c-5p, hsa-miR-6808-5p, hsa-miR-4770, hsa-miR-6085, hsa-miR-548aj-5p, hsa-miR-449b-5p, hsa-miR-6081, hsa-miR-16-1-3p, hsa-miR-4499, hsa-miR-613, hsa-miR-200a-3p, hsa-miR-301a-3p, hsa-miR-33a-5p, hsa-miR-654-5p, hsa-miR-3136-5p,
hsa-miR-5011-3p, hsa-miR-6500-3p, hsa-miR-548e-3p, hsa-miR-7856-5p, hsa-miR-1237-5p, hsa-miR-6788-5p, hsa-miR-8057, hsa-miR-514b-5p, hsa-miR-6886-3p, hsa-miR-6814-5p, hsa-miR-7109-5p, hsa-miR-545-5p, hsa-miR-548ae-3p, hsa-miR-6817-3p, hsa-miR-330-3p, hsa-miR-505-3p, hsa-miR-6895-5p, hsa-miR-2682-5p, hsa-miR-5572, hsa-miR-4321, hsa-miR-130a-3p, hsa-miR-7108-5p, hsa-miR-5100, hsa-miR-1278, hsa-miR-374c-3p,
hsa-miR-202-5p, hsa-miR-6767-3p, hsa-miR-6720-5p, hsa-miR-1291, hsa-miR-5682, hsa-miR-6894-5p, hsa-miR-1207-3p, hsa-miR-3691-5p, hsa-miR-548p, hsa-miR-34b-5p, hsa-miR-329-5p, hsa-miR-4479, hsa-miR-4794, hsa-miR-4697-5p, hsa-miR-658, hsa-miR-1915-5p, hsa-miR-1227-3p, hsa-miR-3934-5p, hsa-miR-210-3p, hsa-miR-328-3p, hsa-miR-4641, hsa-miR-3923, hsa-miR-1185-2-3p, hsa-miR-6847-3p, hsa-miR-548ap-3p,
hsa-miR-151a-3p, hsa-miR-651-5p, hsa-miR-4501, hsa-miR-6732-3p, hsa-miR-183-3p, hsa-miR-4753-3p, hsa-miR-3143, hsa-miR-34a-5p, hsa-miR-5683, hsa-miR-1255a, hsa-miR-1910-5p, hsa-miR-6764-5p, hsa-miR-125a-3p, hsa-miR-657, hsa-miR-139-3p, hsa-miR-944, hsa-miR-16-5p, hsa-miR-4436b-5p, hsa-miR-603, hsa-miR-4733-3p, hsa-miR-8078, hsa-miR-320b, hsa-miR-7106-5p, hsa-miR-5582-3p, hsa-miR-940,
hsa-let-7c-5p, hsa-miR-548l, hsa-miR-34a-3p, hsa-miR-30c-5p, hsa-miR-6502-5p, hsa-miR-302c-3p, hsa-miR-96-5p, hsa-miR-4793-5p, hsa-miR-548ax, hsa-miR-1909-3p, hsa-miR-4738-3p, hsa-miR-6888-5p, hsa-miR-519a-3p, hsa-miR-4456, hsa-miR-6793-3p, hsa-miR-24-3p, hsa-miR-6859-3p, hsa-miR-6751-5p, hsa-miR-4743-3p, hsa-miR-3918, hsa-miR-4696, hsa-miR-4668-3p, hsa-miR-6827-3p, hsa-miR-30d-3p, hsa-miR-3154,
hsa-miR-493-3p, hsa-miR-6860, hsa-miR-519c-3p, hsa-miR-6778-5p, hsa-miR-4524a-3p, hsa-miR-4659b-3p, hsa-miR-3649, hsa-miR-615-3p, hsa-miR-6754-3p, hsa-miR-203b-3p, hsa-miR-4310, hsa-miR-4742-5p, hsa-miR-570-3p, hsa-miR-509-3p, hsa-miR-6779-5p, hsa-miR-8084, hsa-miR-22-5p, hsa-miR-4682, hsa-miR-920, hsa-miR-365b-3p, hsa-miR-106a-3p, hsa-miR-4444, hsa-miR-6506-5p, hsa-miR-660-5p, hsa-miR-1255b-5p,
hsa-miR-7160-3p, hsa-miR-6825-5p, hsa-let-7f-5p, hsa-miR-6832-5p, hsa-miR-221-3p, hsa-miR-320a-3p, hsa-miR-4789-3p, hsa-miR-6759-5p, hsa-miR-541-3p, hsa-miR-7107-5p, hsa-miR-206, hsa-miR-4492, hsa-miR-135b-5p, hsa-miR-3912-5p, hsa-miR-4645-5p, hsa-miR-6797-3p, hsa-miR-6891-3p, hsa-miR-4283, hsa-miR-1208, hsa-miR-4537, hsa-miR-6862-5p, hsa-miR-548at-3p, hsa-miR-4695-5p, hsa-miR-4678, hsa-miR-214-3p,
hsa-miR-1273h-5p, hsa-miR-372-5p, hsa-miR-6803-5p, hsa-miR-6835-3p, hsa-miR-548at-5p, hsa-miR-7976, hsa-miR-15b-5p, hsa-miR-1290, hsa-miR-124-5p, hsa-miR-6837-3p, hsa-miR-6820-5p, hsa-miR-4275, hsa-miR-6893-3p, hsa-miR-101-3p, hsa-miR-548ba, hsa-miR-191-3p, hsa-miR-6857-3p, hsa-miR-340-5p, hsa-miR-153-5p, hsa-miR-1343-3p, hsa-miR-219b-5p, hsa-miR-374a-3p, hsa-miR-511-3p, hsa-miR-4668-5p, hsa-miR-4500,
hsa-miR-670-5p, hsa-miR-5186, hsa-miR-6792-3p, hsa-miR-504-3p, hsa-miR-221-5p, hsa-miR-377-3p, hsa-miR-3974, hsa-miR-7855-5p, hsa-miR-6781-5p, hsa-miR-4691-5p, hsa-miR-361-5p, hsa-miR-98-5p, hsa-miR-6801-3p, hsa-miR-6501-5p, hsa-miR-4433a-3p, hsa-miR-1913, hsa-miR-6851-5p, hsa-miR-1324, hsa-miR-3714, hsa-miR-219a-2-3p, hsa-miR-483-3p, hsa-miR-6069, hsa-miR-3681-5p, hsa-miR-619-3p, hsa-miR-885-5p,
hsa-miR-1301-5p, hsa-miR-3191-5p, hsa-miR-495-3p, hsa-miR-526b-5p, hsa-miR-3177-5p, hsa-miR-412-3p, hsa-miR-198, hsa-miR-6077, hsa-miR-5582-5p, hsa-miR-548ar-3p, hsa-let-7c-3p, hsa-miR-6072, hsa-miR-6885-3p, hsa-miR-6846-5p, hsa-miR-107, hsa-miR-7162-3p, hsa-miR-646, hsa-miR-1262, hsa-miR-1236-3p, hsa-miR-1229-3p, hsa-miR-130a-5p, hsa-miR-5088-5p, hsa-miR-4311, hsa-miR-493-5p, hsa-miR-4452,
hsa-miR-6781-3p, hsa-miR-4706, hsa-miR-99b-5p, hsa-miR-1251-5p, hsa-miR-1303, hsa-miR-4692, hsa-miR-324-5p, hsa-miR-6867-3p, hsa-miR-183-5p, hsa-miR-520c-3p, hsa-miR-6516-5p, hsa-miR-3978, hsa-miR-6890-5p, hsa-miR-3681-3p, hsa-miR-589-3p, hsa-miR-548aq-3p, hsa-miR-4328, hsa-miR-520f-5p, hsa-miR-6809-3p, hsa-miR-6806-3p, hsa-miR-6736-5p, hsa-miR-3198, hsa-miR-3675-3p, hsa-miR-30c-2-3p, hsa-miR-517c-3p,
hsa-miR-6819-3p, hsa-miR-7977, hsa-miR-6799-5p, hsa-miR-552-5p
